# Pth1r (parathyroid hormone 1 receptor)

Organism: Mus musculus
Source: TransmiR v3, ChIP-seq

Level 1: binding at a predicted promoter (1):
- mmu-mir-101c
